Organism: Homo sapiens
Source: Harmonizome dataset Pathway Commons Protein-Protein Interactions
Set type: interacting protein
Association: protein-protein associations from low-throughput or high-throughput protein-protein interaction data
Measurement: association by data aggregation

Genes (1335):
GNB1, STOML2, KHDRBS1, PRPF8, PDLIM7, RB1, GIGYF2, UBXN1, SELENBP1, PTP4A1, PTPN6, MYO6, SNW1, SNX15, RFC5, CLASP2, AKR7A2, SNAPIN, MAD1L1, SPTAN1, ATP6V1C2, TRIM28, TFRC, FHOD1, PRPF6,
TBCD, PSMD13, RPS6KA1, BAG6, CD9, ILF3, RIF1, SRSF7, LRCH4, PPM1A, CDC73, MAP4, TXLNA, ARID1A, AFG2A, NAPA, UBE2S, DNM1L, PDCD6IP, COG6, MAPK1, PARVA, TRIM24, GOLPH3, CHD1L,
HIRIP3, ACTL6A, STX5, ABCF1, SNX3, KPNA2, MACF1, ATP6V1C1, ETV6, DDB1, DDX39B, EXOC7, NF2, TPM3, RSU1, AGR2, SEPTIN8, INTS3, DDX6, CLTCL1, ROCK1, SLC25A33, FAF1, PHB2, SEPTIN2,
SCAMP2, CHERP, GMPS, PDS5B, HIC2, DDX47, EPB41L5, RAN, CACYBP, CPLX1, PAWR, TXLNG, PCYOX1, SERPINB1, SH3BP1, LANCL1, CST4, EPHB2, PKN2, KLC1, RALB, GPN1, U2SURP, RPS13, ACTB,
CNOT1, EXOC3, CDC16, STX18, PSMC2, PPM1B, EPB41, ITPK1, PLS1, COPG2, SNAP23, PRKAB1, MAPK13, TUBG1, WDFY1, ZWILCH, BLOC1S1, KIF2A, CNN2, WLS, UBL4A, PCTP, EIF4A2, CHD8, RAB3GAP1,
PSMC1, GTF3C2, RIN1, HOOK2, MSH6, GSK3B, INSR, DYNLRB1, PAICS, RAD18, TPT1, IPO4, MPP2, RAP1GDS1, NEK6, PDZD8, BLOC1S6, IPO9, RHOF, WDFY3, EML4, STARD5, CUL3, HOOK1, RBBP4,
CHP1, RAB18, CASK, FNBP1L, HDLBP, USP8, UNC93B1, SREK1, ACSS2, CUL4A, EIF2B3, EIF2B4, PRP4K, PELO, CHMP1A, ATG7, KIF4A, PSMD3, C11orf58, SEPTIN11, SMAD4, NIPBL, EDC4, COG5, SEL1L,
CHMP1B, LEMD3, LMO7, SMG1, C1orf122, NTPCR, SUGT1, SNX9, EFTUD2, COPE, TBC1D1, KIF21A, BCAP31, CBS, DOP1B, PRKCD, SART3, STEAP3, TBL1XR1, ATP6V1B2, FNBP1, COPA, ARHGAP35, SHB, MYO1E,
STX7, LENG9, CDC42BPB, PSMC5, PLIN3, RPS6KB2, COPZ1, AKAP8, SCARB2, NAPG, XPO1, TNPO1, EPB41L2, HNRNPU, ALYREF, VPS26A, ATP6V1A, CCT7, FUS, NRG1, RAD50, GNB3, SRP68, ILK, PRPF3,
ANAPC7, EHD4, SNX6, PACSIN2, ELF2, SYMPK, BCCIP, EXOC5, RFX1, GLYR1, TRAPPC4, PSMD2, CDIPT, EIF4A1, EIF2B2, THAP1, WASHC2A, VPS39, RAB13, HELLS, RABEP1, HDAC1, MVP, SSRP1, TRMT1L,
CDK11A, ARPC3, BUB3, PAK6, STAT1, CHD3, INTS6, MARCKS, ANKFY1, MARK2, ANXA2, ARHGDIB, SGTA, EIF3B, ELAVL1, HSPA8, VPS28, TRUB1, DOCK8, GNAS, AP3S1, GOLIM4, NBN, NUDT21, ARF1,
CTTN, CTSA, PSAP, MATR3, BRD4, GSDME, FLNC, MAP7, NSMCE3, SEPTIN9, PLAA, EPHA2, ARHGEF1, ATP6V1D, RALA, DCTN2, TAGLN2, RFX5, SMAD2, FLNB, RBM17, SMC2, CHD4, SMARCD1, WDR18,
SEPTIN10, MAP2K3, CLN5, SF3A2, MAD2L1, JAK1, AP3B1, LAMP1, SRP72, COPS8, RAB35, SNX1, TRIM21, RSF1, SETX, ERCC1, CYFIP1, NRAS, SNAP29, PPL, PFKFB2, HSPA6, RFC2, SCAF8, COPS4,
AKT1S1, SIN3A, PFKP, USH1C, SLK, COPS3, COPS7B, PPM1D, PTBP1, HIP1, PFKM, SYK, RHOA, EPS8L2, SHC1, EXOC6, RAP1A, CDC27, NCAPD2, STX16, CCND1, SEC23A, BAIAP2, WASL, BTAF1,
GATAD2A, RPS6KA5, IQGAP1, MX1, RPS6KA4, ARAP1, DGKK, EXOC2, HLA-B, HSPB1, SORBS1, MOB1B, BLOC1S4, PTPN1, GSPT1, TBC1D4, CHMP6, ELMO1, TEC, ERBB3, WDR33, MSN, SMARCA5, RHOC, SGK3,
CDC42SE2, BPNT1, PLCD3, RAB1B, MDN1, CLTA, PLEKHA5, MAP2K4, TBC1D17, RBM45, RPL13, OSBPL11, WDR11, CTNNA1, CLCN7, TMPO, H3-3A, HNRNPM, IRF9, CSE1L, HNRNPH1, MYO15B, MET, PLA2G4B, ADNP,
RFC3, RAB25, VPS51, CAPZA2, CDC42, ULK3, RNF32-DT, MAPK3, EZR, EGFR, ERGIC2, ACSL4, UMPS, ANXA7, SEC24C, RAB5A, NACC1, SPC25, BAZ1A, RABAC1, PSMC6, LAMP2, RHOG, RAB43, CLPB,
XPOT, ESYT1, ENAH, WRNIP1, SWAP70, PPP1R7, NELFB, RAPGEF4, SYNJ2BP, HBS1L, TRRAP, STK38, POLR1C, MAPKAPK2, CDK5, COMMD3, TKFC, REPS1, SEPTIN14, LRRC57, INTS1, ARF4, NUP155, CPSF7, UCHL3,
MARCKSL1, LAMC1, LASP1, MYO1C, RAB14, TUBA1C, UBN1, VAMP8, MAP1S, BABAM2, PLEK2, SCFD1, PDS5A, ARFGEF2, DNM2, PTBP3, PIK3R1, RAB17, G6PD, GNAI2, SNX17, HLA-A, COPS2, TAOK3, GOLGB1,
CLASP1, TAP1, ANXA3, SH3GL2, PTPN9, TLN1, LTN1, RUFY1, VAPB, DYNLL1, USO1, SERPINH1, CADPS2, IPCEF1, PGAM5, SNX13, MYO1D, ACOT11, STX17, OSBPL8, STAT5B, VPS4B, RPL22, MED12, VPS37B,
MED4, WASHC5, EIF3I, ACSF2, MAPKAPK3, ARF6, OLA1, AHNAK, EPB41L3, PPT1, PLEKHH1, BUB1B, PYGB, CDK4, SNX7, NF1, ABCF3, HAUS1, PCBP2, UCHL5, IQGAP3, SNX14, CCT5, MAPK8IP3, LRP10,
HLA-C, MED12L, GM2A, PITPNB, UBA1, TSC1, SCFD2, MON2, PFKL, EXOC1, ANAPC2, CUL2, RUVBL1, RAB5B, TNK1, PLEKHA7, RINT1, GRIPAP1, SMN2, GEMIN6, ANXA4, GADD45GIP1, SEH1L, RAVER1, VASP,
SNX8, NADSYN1, POLD1, BZW1, NEDD1, PHLDA3, CIB1, NRBP1, TARDBP, LIN7C, CALM1, RAB33B, ADD1, TSG101, CNPY3, RAB15, EPPK1, EXOC8, INTS8, COPB1, EIF3G, SNPH, NAP1L4, HNRNPC, RAB21,
RHEB, SUMO1, MSH2, TPR, CHMP5, BLOC1S5, CTNND1, SFPQ, SACM1L, CPNE3, SDF4, LAMTOR3, TUBGCP4, PPP1R9B, TP53BP2, DDX3X, FRMPD3, AP2B1, PITPNM1, ERGIC3, NCKAP1, PHGDH, ITGA2, VPS36, NEDD4,
GPS2, RTN3, GBA1, PLK1, SMCHD1, RRAS2, STXBP3, CASP10, PCNA, SUPT16H, DYNC1I2, FIG4, ERBIN, VSNL1, ARHGAP17, PSMC3, NACA, GOLGA7, STIP1, RNF17, YKT6, RRAS, MELK, ARHGEF10L, HSPA5,
RIGI, DDX39A, HNRNPA2B1, RCC2, RAB20, ABO, ASPSCR1, ATM, ADRM1, CD44, ARHGAP18, APOL2, ITGA6, GET3, ACTG1, TNFAIP2, U2AF2, STK39, ERLIN1, RAB2A, PIP, SERBP1, STAT6, PTER, UBE2M,
CLTC, CSNK1D, GAA, SF3A1, DOCK5, AGK, FLNA, SF3B3, SFT2D2, FEN1, VTA1, CDC42BPG, IFRD1, PHLDA2, TUBGCP2, CCT4, DSP, KIF20B, FANCD2, SF3B2, MYH11, NAA15, EHD1, USP39, PIP4K2C,
NCAPG, CSK, VPS33B, VPS29, VPS52, FLII, ANP32B, SMARCC2, ARL8A, PRKDC, HTT, RAB5C, CHMP2A, TPX2, DTNBP1, GDI1, RANBP2, EWSR1, BRD2, SPECC1L, TAOK1, EIF4G2, RAC2, SNRPE, DUSP3,
GALC, TRIP13, SNRNP200, ARHGAP8, NUDC, TUBGCP3, RMND1, APPL2, MVB12A, PPFIA1, ARFGEF1, SEC61G, SSUH2, F2R, GEMIN4, STAT3, NAGLU, WASHC2C, SART1, SH3GLB2, EEF1A1, EPS8, DNAJC6, RHOT2, NEU1,
EIF2B5, NSUN5, PRPF19, CENPV, TUBB4B, USP10, VAMP7, RAB3GAP2, TMOD3, MINPP1, ROCK2, RANGAP1, MYO1B, BNIP1, TAF15, HIRA, PPP5C, ANPEP, RAB19, VPS45, SNAPC4, CUX1, MYOF, EXOSC10, FERMT1,
RBBP7, POLR3D, CTNNB1, CPNE1, AP3D1, ERLIN2, IQGAP2, STAM, EPS8L3, COPB2, PRRC1, AP3M1, RNF130, MYL6B, MAGEE2, TLN2, GNA11, TP53I3, NAP1L1, SAR1A, TTC19, CNOT3, VAV2, KNTC1, KIF1A,
UPF1, ZNF202, NUF2, PPP1CB, TTI1, ENO1, MROH1, TTC39B, RBM4, MED16, TAF5L, ARL6IP1, EXOC4, PIK3R4, PARVB, SARNP, PPP1CA, PPP4R3A, GNAI3, CAPZB, PRPS2, LMNA, MAPK8, PSMD1, RAC1,
CAPG, VPS25, BLOC1S2, UBQLN1, OSBP, SHMT1, SMARCC1, ACTR1A, VAPA, ELP1, HAUS7, PLA2G4A, USP24, COG4, SET, ST13P4, VPS16, GRTP1, HSPD1, SENP3, ETF1, ECT2, ANXA1, CKAP5, AXIN1,
ACAP2, CAND1, RAB23, NDC80, COPG1, MTA3, SFI1, WASHC3, WASH2P, USE1, SNRPD3, EIF5B, NEK9, SH2D3A, DIAPH1, ACACA, MYL12A, ZBTB7C, GTPBP1, CUL1, PRKAG1, CDKN2AIP, ARFRP1, BUB1, URGCP,
DUSP10, CFL1, MRE11, SCRIB, RFC4, OSBPL10, ARL5A, SPEN, RAB11A, SNF8, RIC8A, SNX4, WNK1, TRAP1, CDC5L, SRP14, ATP6V1E1, SH3GLB1, CSNK1A1, TJP2, CWC15, AURKB, MAPK14, PRDX1, STAG1,
ANP32E, CCT3, RACK1, PRKAR2A, SNX5, BAZ1B, PDCD4, EIF2S3, ACTN1, CCNB1, PDIA3, RPL24, RABL6, MCM2, HLTF, FUBP1, FANCI, LRRFIP1, DRG1, SEC22B, SRP54, PLRG1, LRRC40, RXRB, TRAPPC5,
SNX27, GOSR1, ZNF638, SYNE2, PRAF2, UBA5, DCTN3, SNRPD1, ARL1, ADAM10, SRSF4, CDK1, STK24, STX4, COASY, AP2A1, GNAQ, CHEK1, SLC30A9, HSP90AA1, SF3B1, PLXNB2, COMMD5, IST1, PTGFRN,
ACTR2, SRSF1, SMARCB1, PPP2R1B, CES2, EIF4A3, NUP93, VIPAS39, PPP2R1A, PRKAA1, MYH9, MOSPD2, RHOT1, IPO5, SCAMP4, GAPDH, HDAC2, CAPZA1, HUWE1, GOLT1B, RUVBL2, VPS18, SKP1, GCN1, VAC14,
GAPVD1, ERCC6L, STAG2, DGKQ, DIDO1, FCSK, ANXA6, FLOT1, PMF1, CASP3, GTF3C5, MAPRE1, PHB1, CD81, HSPA12A, STAMBPL1, ARL8B, ARL2, PPIA, VIM, AP1S1, WASF2, SMC3, RDX, CLINT1,
TMED10, RBMX, STAT5A, BET1, ANKRD11, TOM1, FGD3, USP9X, NUP107, CHMP4B, ILF2, RAB1A, DYNC1LI2, YIF1A, KANSL1, RIMS1, AIDA, MAP2K7, PDXK, STARD10, XPO7, RANBP1, GNAI1, TANC2, LRRC1,
RABL3, ERGIC1, DNMBP, ZC3HC1, RANBP17, PRKCA, UBE2N, DTYMK, SCYL1, SNRNP70, KNL1, DST, DSTN, DYNC1H1, GET4, CSTF3, ARRB1, PSEN1, AP2M1, SEC61B, TALDO1, LRBA, MYL6, FNTA, BRD8,
CANX, BZW2, VAMP3, ANXA11, U2AF1, ZFPL1, ANXA5, SRRM1, MYBBP1A, PDGFRA, TELO2, TIAL1, VPS11, NCOR1, OXSR1, LSG1, C11ORF48, ARCN1, RAB7A, LIMS1, DEPDC7, TSC22D1, YEATS4, VTI1A, G3BP1,
ARHGEF26, AP1G1, PAK4, ATG5, HSP90B1, ITGB1, MTA2, MTREX, CAB39, PLEKHA2, ATG3, SIGMAR1, MYH14, STX3, PNN, ABR, STAB1, UBE2O, ANAPC1, SCAMP1, SMARCE1, GBF1, PPP2CA, NSF, KIF5B,
ANXA9, LDHA, PICK1, PSTPIP2, RASL11A, SF3A3, XPO4, LAP3, UHRF1, NPM1, TAP2, UNC45A, ACVR1B, PRCC, LGALS4, CSNK2A2, POLR3E, CCT8, PPP2R2A, DYNC1LI1, ATP6V1G1, STARD7, ERAL1, AP1B1, SMC1A,
LGR5, GBE1, ZW10, EHMT1, CCDC22, ILKAP, XRN2, TJP1, HCFC1, RPS6KA3, RPLP0, HNRNPF, COPS5, ARHGAP1, CPSF3, RPL31, MYL12B, CLDN3, DDX5, NONO, PLEC, GLMN, HMGB1, HSP90AB1, TRAPPC3,
SNRPA1, GPA33, GOSR2, PSMC4, CNOT12, SHD, EFHD2, WASHC4, CDC23, KLC4, VRK1, SNRPA, ATP6V0C, SHROOM3, HIP1R, ELMO3, UBQLN2, DOCK1, XPO5, GPRC5A, FGD4, OSBPL3, TNFAIP8, LYN, PCNT,
EXPH5, TUBA4A, GOLPH3L, CCT2, TPD52, SMARCAD1, ARHGEF7, TM9SF1, TBC1D9B, RBM39, RCOR1, VPS33A, DDX42, CALR, PSMD11, CISD2, ACTN4, RAP2B, ARGLU1, TCP1, BCLAF1, IPO7, STX12, PCBP1, MYO7B,
ORC3, RACGAP1, GNE, NUP50, PPIB, ARFIP1, LAS1L, YLPM1, YWHAE, HAX1, SCYL2, PDGFRB, NAAA, KLC2, ZFYVE1, BCAS2, PICALM, SETD3, DNAJA1, RBX1, RBM7, PIK3C2B, PHACTR4, RAB10, ARL15,
DDX41, HNRNPK, TBC1D10B, SEPTIN7, ARHGEF2, SNRNP40, PUM1, PDCD6, ACVR2B, SPTBN1, TUBB, DDX19A, RTCB, RAB11B, CCT6A, VPS35, KPNB1, GTF2I, DMAP1, UBC, CARD10, CSNK2B, GRB2, ECPAS, RAB9A,
SCP2, BIN1, COPS7A, KIF2C, TMED1, NFYC, GDI2, THRAP3, VPS4A, HSPA1B, PLEKHF2, IFIT5, DDX17, ANLN, LRWD1, SNTB2, KDM1A, PARP1, HAUS3, RBBP5, DNAAF5, HGS, KIF11, UPF2, STXBP2,
ITGA3, GSPT2, PLEKHG3, SEC61A1, PLCB3, PSMD12, ECSIT, RPRD1B, BRD7, NCAPH, PTK2, SAMHD1, S100A9, CD46, KIF5A, ARAF, PITPNA, SEC31A, TWF1, SAR1B, COG1, NIBAN2, FASN, RABL2A, SNX12,
CDC20, DOCK6, ARAP3, ASAH1, CCDC50, GOPC, ABI1, ORC2, LDHB, TGFBRAP1, AP1M2, DDX19B, CPSF2, SMC4, COPS6, AIMP1, ATR, PIN1, LGMN, NFKB2, GULP1, ITGB4, EIF2B1, MTOR, ATP6V1H,
EIF2D, ACTA2, ATP6V0D1, PTBP2, MAP2K2, FNTB, SFT2D3, PLEKHA1, BID, MAGED2, RALY, AP2A2, MYO1F, PKM, SCAMP3, TBC1D15, APEX1, NKIRAS2, RAB8A, ZWINT, STRN3, COG3, KIFC1, SERPINB6, LEPR,
CNOT10, RAB6A, NAT10, PDCD10, CDK9, NCSTN, PTK2B, MAPK7, BCAP29, ARF5

Set: SNX2
sorting nexin 2. This gene belongs to the sorting nexin family whose members contain the phosphoinositide-binding phox (PX) domain. The encoded protein is a component of the retromer complex which plays a role in protein sorting in the endocytic pathway. This protein may form oligomeric complexes with other family members. Alternate splicing results in multiple transcript variants of this gene. Pseudogenes associated with this gene are located on chromosomes 1 and 7. [provided by RefSeq, May 2013] (NCBI Entrez Gene Database, 6643)
Link: http://www.ncbi.nlm.nih.gov/gene/6643
